Organism: Homo sapiens
Source: miEAA, miRWalk GO mature

microRNAs (16):
hsa-let-7c-5p, hsa-miR-10b-5p, hsa-miR-127-3p, hsa-miR-155-5p, hsa-miR-17-5p, hsa-miR-186-5p, hsa-miR-18a-3p, hsa-miR-192-5p, hsa-miR-193b-3p, hsa-miR-196b-5p, hsa-miR-21-5p, hsa-miR-301a-3p, hsa-miR-375-3p, hsa-miR-502-5p, hsa-miR-7-5p, hsa-miR-92a-3p

microRNA set: GO0034968 histone lysine methylation
